# neuroblastoma, susceptibility to, 2

Organism: Homo sapiens
Source: GenCC gene-disease validity submissions

Genes (1):
- PHOX2B (paired like homeobox 2B): strong (autosomal dominant, Ambry Genetics); definitive (autosomal dominant, G2P) PMID:12438263 PMID:15024693

Identifier: MONDO:0700041
